Organism: Schizosaccharomyces pombe
Source: Gene Ontology annotations
Aspect: biological process
Evidence codes: EXP inferred from experiment; IBA biological aspect of ancestor; IMP mutant phenotype; NAS non-traceable author statement; TAS traceable author statement

Genes annotated directly (10):
- ctr1 (protein ctr1): involved in, IMP PMID:25989903
- fal1 (ATP-dependent RNA helicase): involved in, EXP (happens during meiotic cell cycle phase) PMID:27365210
- mmi1 (YTH family RNA-binding protein Mmi1): involved in, IMP PMID:26670050
- mnh1 (protein mago nashi): involved in, EXP (happens during meiotic cell cycle phase) PMID:27365210; IBA
- mtl1 (exosome RNA helicase subunit Mtl1): involved in, IMP PMID:25989903
- nrl1 (NRDE-2 family protein): involved in, IMP PMID:25989903
- pnn1 (putative pinin-like protein ppn1): involved in, NAS
- red1 (protein Red1): involved in, IMP PMID:25989903; EXP (happens during meiotic cell cycle phase) PMID:27365210
- red5 (zinc finger CCCH domain-containing protein): involved in, EXP (happens during meiotic cell cycle phase) PMID:27365210
- rsm1 (zinc finger C3HC-type containing RNA export factor Rsm1): involved in, TAS PMID:36271106

GO term: nuclear mRNA surveillance of spliceosomal pre-mRNA splicing
The set of processes involved in identifying and degrading incorrectly spliced pre-mRNAs within the nucleus.
Identifier: GO:0071030
Synonyms: nuclear mRNA quality control of incorrectly spliced pre-mRNA; nuclear RNA catabolic process of incorrectly spliced pre-mRNA
Parent terms: is a nuclear mRNA surveillance
